# interleukin-9-mediated signaling pathway (GO:0038113)

Organism: Homo sapiens
Source: miEAA, GO Annotations indirect mature

microRNAs (146):
- hsa-let-7a-5p
- hsa-let-7c-5p
- hsa-let-7e-5p
- hsa-miR-106a-5p
- hsa-miR-106b-5p
- hsa-miR-107
- hsa-miR-1178-3p
- hsa-miR-1180-5p
- hsa-miR-1181
- hsa-miR-1183
- hsa-miR-1197
- hsa-miR-1234-3p
- hsa-miR-124-3p
- hsa-miR-124-5p
- hsa-miR-125a-5p
- hsa-miR-125b-5p
- hsa-miR-128-3p
- hsa-miR-1288-5p
- hsa-miR-130b-3p
- hsa-miR-130b-5p
- hsa-miR-138-2-3p
- hsa-miR-140-5p
- hsa-miR-141-3p
- hsa-miR-145-5p
- hsa-miR-146a-5p
- hsa-miR-148a-3p
- hsa-miR-150-5p
- hsa-miR-155-5p
- hsa-miR-15b-5p
- hsa-miR-17-5p
- hsa-miR-181a-5p
- hsa-miR-198
- hsa-miR-200a-3p
- hsa-miR-203a-3p
- hsa-miR-203b-3p
- hsa-miR-20a-5p
- hsa-miR-20b-5p
- hsa-miR-21-3p
- hsa-miR-21-5p
- hsa-miR-221-3p
- hsa-miR-222-3p
- hsa-miR-223-3p
- hsa-miR-23a-3p
- hsa-miR-23b-3p
- hsa-miR-296-3p
- hsa-miR-29b-1-5p
- hsa-miR-29b-3p
- hsa-miR-30a-5p
- hsa-miR-30b-5p
- hsa-miR-30c-5p
- hsa-miR-30d-5p
- hsa-miR-30e-5p
- hsa-miR-3120-5p
- hsa-miR-3199
- hsa-miR-323a-3p
- hsa-miR-335-5p
- hsa-miR-337-3p
- hsa-miR-340-5p
- hsa-miR-34a-5p
- hsa-miR-3620-3p
- hsa-miR-365a-5p
- hsa-miR-365b-5p
- hsa-miR-371b-3p
- hsa-miR-373-3p
- hsa-miR-375-3p
- hsa-miR-410-5p
- hsa-miR-4270
- hsa-miR-4292
- hsa-miR-4438
- hsa-miR-4441
- hsa-miR-4457
- hsa-miR-450a-5p
- hsa-miR-4516
- hsa-miR-4639-3p
- hsa-miR-4684-5p
- hsa-miR-4685-5p
- hsa-miR-4693-5p
- hsa-miR-4720-3p
- hsa-miR-4731-3p
- hsa-miR-4753-3p
- hsa-miR-4763-5p
- hsa-miR-4768-5p
- hsa-miR-4778-3p
- hsa-miR-4793-3p
- hsa-miR-4801
- hsa-miR-4804-3p
- hsa-miR-5009-3p
- hsa-miR-500a-5p
- hsa-miR-500b-3p
- hsa-miR-501-5p
- hsa-miR-504-5p
- hsa-miR-518a-5p
- hsa-miR-519a-3p
- hsa-miR-519d-3p
- hsa-miR-520c-3p
- hsa-miR-527
- hsa-miR-544a
- hsa-miR-548n
- hsa-miR-555
- hsa-miR-5581-3p
- hsa-miR-5589-3p
- hsa-miR-5681a
- hsa-miR-593-3p
- hsa-miR-603
- hsa-miR-605-5p
- hsa-miR-615-3p
- hsa-miR-618
- hsa-miR-653-5p
- hsa-miR-6742-3p
- hsa-miR-6754-5p
- hsa-miR-6760-5p
- hsa-miR-6762-3p
- hsa-miR-6789-3p
- hsa-miR-6791-5p
- hsa-miR-6807-5p
- hsa-miR-6809-3p
- hsa-miR-6817-3p
- hsa-miR-6818-3p
- hsa-miR-6833-3p
- hsa-miR-6837-5p
- hsa-miR-6845-3p
- hsa-miR-6861-5p
- hsa-miR-6871-3p
- hsa-miR-6872-3p
- hsa-miR-6873-3p
- hsa-miR-6875-3p
- hsa-miR-6878-5p
- hsa-miR-6888-3p
- hsa-miR-6894-3p
- hsa-miR-6895-3p
- hsa-miR-7110-3p
- hsa-miR-7113-5p
- hsa-miR-7114-3p
- hsa-miR-7151-3p
- hsa-miR-7158-3p
- hsa-miR-7158-5p
- hsa-miR-7703
- hsa-miR-8052
- hsa-miR-8080
- hsa-miR-8485
- hsa-miR-874-3p
- hsa-miR-877-3p
- hsa-miR-9-5p
- hsa-miR-922
- hsa-miR-92a-3p
- hsa-miR-93-5p
